ZIC4 (Zic family zinc finger 4)
Homo sapiens, ChEA3 tissue library, brain

Content: genes co-expressed with the factor in samples of this tissue

Co-expressed genes (300):
ZIC1, GABRA6, CBLN3, GRM4, FAT2, PRR35, SLC22A31, LCN8, IL16, GRIN2C, NXPH3, TIAM1, TNXB, DAB2IP, AVPR2, MDGA1, TLE2, GNG13, CHN2, ABLIM1, LMAN1L, SHISA8, CHGB, GABRD, CAMKK2,
WSCD2, TSPAN9, ITM2B, KCNC1, CBLN1, PPFIA4, SPOCK2, PVALB, NPTX1, SPTB, AP002530.2, DAO, SEMA3G, MTCL1, CRTAM, KCTD2, BARHL2, KCNK9, TUBB4A, PKD1, MTCL2, ZP2, PLK5, SKI, IQSEC3,
TMEM151B, SYT2, CHRD, KCNC3, PCP2, CRTC1, MCF2L, CBX7, DHFRP2, BARHL1, ALDOC, ABTB1, CDC42BPG, PRRT2, KRT31, SPOCK1, DOC2B, SLC8A2, KCND2, CDH22, ATN1, AC000078.5, TMEM63C, NRXN2, SPPL2C,
SLC12A5, ATP6V1G2, KLC2, PDIA2, AC072052.7, NISCH, SCN1B, MTSS2, ATP1A1, CSDC2, HID1, CASP12, TPCN1, TLE5, CLDN9, FAM131B, GRAMD1B, BCL6, MAPK8IP3, ENO2, PPP2R5B, NRIP2, SH3GL2, RAB37, ADAM11,
TEF, CLSTN3, CKMT1B, PHYHIP, CPLX2, SAMD14, AC138969.4, AJM1, KCNK1, PLCXD3, RBFOX3, SYNGR1, NFIX, KLF9, RP5-1187M17.10, CALN1, RELN, CA4, NDRG4, ATP1B2, GAS7, ZFYVE28, RGS11, TMEM178A, FAM131C,
ATP1A3, HTR5A, MT-ND2, NR1D1, STX1B, CADM3, NDRG2, INPP5J, DNAJB2, FBXO31, CIC, ARHGEF33, STXBP1, TOMM20P3, CAMTA2, CNTNAP1, BHLHE41, PLCH2, SCRT1, EN2, KIAA0513, NIPAL3, APBB1, TLR9, CADPS2,
EEF1A2, PLEKHG5, GPR162, PPM1H, ABCA2, MICAL2, ZBTB18, HPCAL1, GRM1, GRID2IP, TMCC2, DIRAS2, INPP5A, ACAP3, ANK1, SHANK3, SPTBN5, KCNJ9, ARHGAP23, FAIM2, WBP2, CAMK2B, SLC6A7, MINK1, SLC22A17,
SRCIN1, HSD11B1, GOLGA7B, HR, MEF2D, GABBR1, CA8, CA10, CLCNKA, MAPK8IP2, PRSS3P4, MT-ND4L, ABLIM3, COL27A1, CRHR1, DLG4, SCAMP5, PIP5K1C, CTSF, CACNA1G, KNDC1, CLSTN1, GRK2, MAPKBP1, SLC1A6,
RASGRF1, RNF112, SEPTIN4, PTK2B, MT-ND4, CACNG7, ARHGEF25, PRRT1, SNAP91, RP11-5A19.5, SHANK1, IQSEC2, CCDC88B, SLC6A17, CRY2, MLLT6, CDKN1B, MADD, ARHGEF10L, JMJD7-PLA2G4B, TOM1L2, ZBTB4, CLIP3, CACNA1A, CCDC85C,
LMTK1, PRKCZ, IGSF8, SPHKAP, NPIPA1, MYZAP, PDK2, SPTBN2, FLT3, MMP24, TPRN, PKD1P1, SCN4B, KIFC2, GDI1, AC255361.1, CADM4, KCNJ12, FSTL5, OGDHL, THRA, TNFRSF25, PACSIN1, DNM1, FKBP8,
ALOX5, SCN2B, GALNT9, JAML, TRPM3, TRIM3, GGT7, ARHGEF17, RPS6KA4, RP11-216L13.21, GRID2, ABCG4, SBF1, YPEL4, RAP1GAP2, HRH3, GRINA, SHF, TMEM145, HCN2, VWC2, CPE, MAN2A2, TRMT9B, UBL3,
CCNP, NCDN, SLC17A7, AKAIN1, PRNP, MT-ND1, LDLRAP1, ABCC8, GPRC5B, KLF13, ANKH, TSPYL4, TLL1, KAZN, SHISA6, TPPP, FOXO4, TUBA8, MXD4, SIRPA, CDK18, ATP6AP1, SUN2, IQSEC1, VSIG8
